Organism: Xenopus tropicalis
Source: Gene Ontology annotations
Aspect: molecular function
Evidence codes: IBA biological aspect of ancestor

Genes annotated directly: enables, IBA (5):
- aqp10 (aquaporin 10)
- aqp3 (aquaporin 3 (Gill blood group))
- aqp7 (aquaporin 7)
- aqp9 (aquaporin 9)
- LOC100489930 (aquaporin-3)

GO term: glycerol channel activity
Enables the energy-independent facilitated diffusion of glycerol through a transmembrane aqueous pore or channel.
Identifier: GO:0015254
Parent terms: is a glycerol transmembrane transporter activity; is a channel activity
